Organism: Rattus norvegicus
Source: Rat Genome Database disease ontology annotations
Evidence codes: ISO sequence orthology

Genes annotated directly (1):
- Col1a1 (collagen type I alpha 1 chain): ISO PMID:15727634

Disease: Lipodermatosclerosis
Identifier: DOID:9008462
Synonyms: Acute lipodermatosclerosis
Parent terms: is a dermatitis; is a localized scleroderma
